GO0008543 fibroblast growth factor receptor signaling pathway
Homo sapiens, miEAA, miRWalk GO mature

microRNAs (189):
hsa-let-7a-5p, hsa-let-7b-5p, hsa-let-7c-5p, hsa-let-7d-5p, hsa-let-7e-5p, hsa-let-7g-5p, hsa-miR-1-3p, hsa-miR-100-5p, hsa-miR-101-3p, hsa-miR-103a-3p, hsa-mir-106a, hsa-miR-106a-5p, hsa-mir-106b, hsa-miR-106b-3p, hsa-miR-106b-5p, hsa-miR-107, hsa-miR-10a-5p, hsa-miR-122-5p, hsa-miR-1226-3p, hsa-miR-124-3p, hsa-miR-125a-5p, hsa-miR-125b-5p, hsa-miR-126-3p, hsa-miR-1260b, hsa-miR-128-3p,
hsa-miR-1287-5p, hsa-miR-1296-5p, hsa-miR-1301-3p, hsa-miR-1303, hsa-miR-1307-3p, hsa-miR-130b-5p, hsa-miR-132-3p, hsa-miR-133a-3p, hsa-miR-133b, hsa-miR-140-5p, hsa-miR-141-3p, hsa-miR-143-3p, hsa-miR-144-3p, hsa-miR-145-5p, hsa-miR-148a-3p, hsa-miR-148b-3p, hsa-miR-148b-5p, hsa-miR-149-3p, hsa-miR-149-5p, hsa-miR-151a-5p, hsa-miR-153-3p, hsa-miR-155-5p, hsa-miR-15a-5p, hsa-miR-15b-5p, hsa-miR-16-5p,
hsa-miR-17-3p, hsa-miR-17-5p, hsa-miR-181a-5p, hsa-miR-181b-5p, hsa-miR-181c-5p, hsa-miR-181d-5p, hsa-miR-182-5p, hsa-miR-183-5p, hsa-miR-185-5p, hsa-miR-186-5p, hsa-miR-18a-3p, hsa-miR-18a-5p, hsa-miR-18b-5p, hsa-miR-190a-5p, hsa-miR-191-5p, hsa-miR-1914-3p, hsa-miR-192-5p, hsa-miR-193b-3p, hsa-miR-195-5p, hsa-miR-196a-5p, hsa-miR-196b-5p, hsa-miR-197-3p, hsa-miR-199a-3p, hsa-miR-19a-3p, hsa-miR-19b-1-5p,
hsa-miR-19b-3p, hsa-miR-200a-3p, hsa-miR-200b-3p, hsa-miR-200c-3p, hsa-miR-203a-3p, hsa-miR-204-5p, hsa-miR-205-5p, hsa-miR-20a-5p, hsa-miR-21-5p, hsa-miR-214-3p, hsa-miR-215-5p, hsa-miR-216a-5p, hsa-miR-217-5p, hsa-miR-218-5p, hsa-miR-219a-5p, hsa-miR-22-3p, hsa-miR-221-3p, hsa-miR-222-3p, hsa-miR-223-3p, hsa-miR-23a-3p, hsa-miR-23b-3p, hsa-miR-24-2-5p, hsa-miR-24-3p, hsa-miR-25-3p, hsa-miR-26a-5p,
hsa-miR-26b-5p, hsa-miR-27a-3p, hsa-miR-27b-3p, hsa-miR-28-5p, hsa-miR-296-3p, hsa-miR-296-5p, hsa-miR-29a-3p, hsa-miR-29b-3p, hsa-miR-29c-3p, hsa-miR-302a-3p, hsa-miR-302b-3p, hsa-miR-302c-3p, hsa-miR-302d-3p, hsa-miR-30a-5p, hsa-miR-30b-5p, hsa-miR-30c-5p, hsa-miR-31-3p, hsa-miR-31-5p, hsa-miR-32-5p, hsa-miR-320a-3p, hsa-miR-320b, hsa-miR-324-3p, hsa-miR-324-5p, hsa-miR-328-3p, hsa-miR-330-5p,
hsa-miR-331-3p, hsa-miR-335-5p, hsa-miR-33a-5p, hsa-miR-33b-5p, hsa-miR-340-3p, hsa-miR-340-5p, hsa-miR-342-3p, hsa-miR-34a-5p, hsa-miR-34b-5p, hsa-miR-365a-3p, hsa-miR-375-3p, hsa-miR-376a-3p, hsa-miR-378a-3p, hsa-miR-378a-5p, hsa-miR-3929, hsa-miR-421, hsa-miR-423-3p, hsa-miR-423-5p, hsa-miR-424-5p, hsa-miR-425-5p, hsa-miR-429, hsa-miR-4326, hsa-miR-433-3p, hsa-miR-451a, hsa-miR-483-5p,
hsa-miR-484, hsa-miR-489-3p, hsa-miR-494-3p, hsa-miR-497-5p, hsa-miR-499a-5p, hsa-miR-503-5p, hsa-miR-504-5p, hsa-miR-505-3p, hsa-miR-505-5p, hsa-miR-519a-3p, hsa-miR-519c-3p, hsa-miR-519d-3p, hsa-miR-548b-3p, hsa-miR-590-3p, hsa-miR-605-5p, hsa-miR-615-3p, hsa-miR-622, hsa-miR-663a, hsa-miR-7-5p, hsa-miR-744-3p, hsa-miR-744-5p, hsa-miR-760, hsa-miR-766-3p, hsa-miR-769-3p, hsa-miR-769-5p,
hsa-miR-877-3p, hsa-miR-877-5p, hsa-miR-9-5p, hsa-miR-92a-1-5p, hsa-miR-92a-3p, hsa-miR-92b-3p, hsa-miR-93-3p, hsa-miR-93-5p, hsa-miR-935, hsa-miR-941, hsa-miR-96-5p, hsa-miR-98-5p, hsa-miR-99a-5p, hsa-miR-99b-5p
